# hereditary spastic paraplegia 79A

Organism: Homo sapiens
Source: Alliance of Genome Resources disease annotations
Evidence codes: IAGP association of genotype and phenotype

A hereditary spastic paraplegia characterized by slowly progressive cerebellar or sensory ataxia and spasticity of the lower limbs that has material basis in heterozygous mutation in the UCHL1 gene on chromosome 4p13.

Associated genes (1):
- UCHL1 (ubiquitin C-terminal hydrolase L1): implicated, IAGP

Identifier: DOID:0070455
Synonyms: autosomal dominant spastic paraplegia 79A; autosomal dominant spastic paraplegia 79A, with ataxia; SPG79A
Parent terms: is a autosomal dominant disease; is a hereditary spastic paraplegia
